Organism: Homo sapiens
Source: miEAA, miRTarBase mature

microRNAs (3):
hsa-miR-21-5p hsa-miR-7-5p hsa-miR-92a-3p

microRNA set: RSPRY1
